Disease: Sclerotylosis
Species: Rattus norvegicus
Database: Rat Genome Database disease ontology annotations
Description: Huriez syndrome (HRZ) is characterized by the triad of congenital scleroatrophy of the distal extremities, palmoplantar keratoderma, and hypoplastic nail changes. The development of aggressive squamous cell carcinoma (SCC) in areas of affected skin is a distinctive feature of the syndrome, occurring in approximately 15% of patients. HRZ-associated SCC shows early onset, mostly in the third to fourth decades of life, and early metastasis formation. HRZ is caused by heterozygous mutation in the SMARCAD1 gene on chromosome 4q22. (OMIM)
Identifier: DOID:9001225
Synonyms: HRZ; Huriez syndrome; KERATODERMA WITH SCLEROATROPHY OF THE EXTREMITIES; Scleroatrophic and keratotic dermatosis of limbs; TYS
Parent terms: is a keratosis; is a localized scleroderma; is a Skin Neoplasms
Evidence codes: ISO sequence orthology

Genes annotated directly (1):
- Smarcad1 (SNF2 related chromatin remodeling ATPase with DExD box 1): ISO from CTD; ISO from OMIM; ISO from ClinVar PMID:25741868
